Organism: Caenorhabditis elegans
Source: Gene Ontology annotations
Aspect: biological process
Evidence codes: IBA biological aspect of ancestor; IEA electronic annotation; IGI genetic interaction; IMP mutant phenotype; ISS sequence or structural similarity

Genes annotated directly (7):
- jkk-1 (Dual specificity mitogen-activated protein kinase kinase jkk-1): involved in, IEA
- jnk-1 (Stress-activated protein kinase jnk-1): involved in, ISS; IBA
- mig-2 (Ras-related C3 botulinum toxin substrate 1;Signal recognition particle protein): involved in, IGI with max-2 PMID:20008556
- max-2 (Serine/threonine-protein kinase max-2;non-specific serine/threonine protein kinase): involved in, IGI with vhp-1 PMID:20008556
- mek-1 (Dual specificity mitogen-activated protein kinase kinase mek-1): involved in, IMP PMID:21670305
- kgb-1 (GLH-binding kinase 1): involved in, IMP (happens during WBls:0000109; occurs in GABAergic neuron; happens during axon regeneration) PMID:21670305; IBA
- mlk-1 (Mitogen-activated protein kinase kinase kinase mlk-1): involved in, IMP PMID:21670305

Genes annotated directly: involved in, IBA (4):
C49C3.10 kgb-2 nsy-1 Y51B9A.9

GO term: JNK cascade
A MAPK cascade containing at least the JNK (MAPK8) MAP kinase. It starts with the activation of JUN3K (a MAPK3K), which activates JNKK a MAP2K), which in turn activates JNK. The cascade can also contain an additional tier: the upstream MAP4K. The kinases in each tier phosphorylate and activate the kinases in the downstream tier. The JNK cascade is activated by stress signals, as well as by G protein-coupled receptors, growth factors, and cytokines, and results in cellular responses such as cell proliferation, cell differentiation, apoptosis and inflammation.
Identifier: GO:0007254
Synonyms: c-Jun N-terminal kinase cascade; MAPK8 cascade
Parent terms: is a MAPK cascade
